# U2AF complex

Organism: Drosophila melanogaster
Source: Gene Ontology annotations
Aspect: cellular component
Evidence codes: IBA biological aspect of ancestor; IDA direct assay; IEA electronic annotation; IPI physical interaction

A heterodimeric protein complex consisting of conserved large and small U2AF subunits that contributes to spliceosomal RNA splicing by binding to consensus sequences at the 3' splice site. U2AF is required to stabilize the association of the U2 snRNP with the branch point.

Genes annotated directly (4):
- U2af38 (U2 small nuclear riboprotein auxiliary factor 38): part of, IDA PMID:9632785; IPI PMID:9632785; IEA; IBA
- U2af50 (U2 small nuclear riboprotein auxiliary factor 50): part of, IDA PMID:9632785; IPI PMID:9632785; IBA
- CG3294 (uncharacterized protein): part of, IEA; IBA
- LS2 (Large Subunit 2): part of, IBA

Identifier: GO:0089701
Synonyms: U2 accessory factor; U2AF
Parent terms: is a nuclear protein-containing complex
